# acetyl-CoA hydrolase activity

Organism: Drosophila melanogaster
Source: Gene Ontology annotations
Aspect: molecular function
Evidence codes: ISS sequence or structural similarity

Catalysis of the reaction: acetyl-CoA + H2O = acetate + CoA + H+.

Genes annotated directly: enables, ISS (4):
- CG1638 (uncharacterized protein)
- CG13771 (uncharacterized protein)
- CG1774 (uncharacterized protein)
- CG1635 (uncharacterized protein)

Identifier: GO:0003986
Parent terms: is a acyl-CoA hydrolase activity
